# scleritis

Organism: Rattus norvegicus
Source: Alliance of Genome Resources disease annotations
Evidence codes: IEA electronic annotation

Refers to any inflammation of the sclera including episcleritis, a benign condition affecting only the episclera, which is generally short-lived and easily treated. Classic scleritis, on the other hand, affects deeper tissue and is characterized by higher rates of visual acuity loss and even mortality, particularly in necrotizing form. Its characteristic symptom is severe and general head pain. Scleritis has also been associated with systemic collagen disease. Etiology is unknown but is thought to involve a local immune response. Treatment is difficult and includes administration of anti-inflammatory and immunosuppressive agents such as corticosteroids. Inflammation of the sclera may also be secondary to inflammation of adjacent tissues, such as the conjunctiva.

Associated genes (1):
- Tnf (tumor necrosis factor): implicated via orthology, IEA based on TNF (Hsa)

Identifier: DOID:13452
Synonyms: episcleritis; necrotizing scleritis
Parent terms: is a scleral disease
